Organism: Homo sapiens
Source: Probes & Drugs

Targets (8):
- ALDH1A1 (aldehyde dehydrogenase 1 family member A1): biochemical pActivity 4.65
- CYP1A2 (cytochrome P450 family 1 subfamily A member 2): biochemical pActivity 5.8
- CYP2C19 (cytochrome P450 family 2 subfamily C member 19): biochemical pActivity 5.55
- CYP2C9 (cytochrome P450 family 2 subfamily C member 9): biochemical pActivity 5.6
- CYP2D6 (cytochrome P450 family 2 subfamily D member 6 (gene/pseudogene)): biochemical pActivity 4.85
- FBXO3 (F-box protein 3): biochemical pActivity 4.65
- HPGD (15-hydroxyprostaglandin dehydrogenase): biochemical pActivity 4.6
- NPSR1 (neuropeptide S receptor 1): biochemical pActivity 4.9

Compound: PD227091
